# tRNA-intron endonuclease complex

Organism: Candida albicans SC5314
Source: Gene Ontology annotations
Aspect: cellular component
Evidence codes: IBA biological aspect of ancestor

A protein complex that catalyzes the endonucleolytic cleavage of pre-tRNA, producing 5'-hydroxyl and 2',3'-cyclic phosphate termini, and specifically removing the intron.

Genes annotated directly (3):
- CAALFM_C305800WA (tRNA splicing endonuclease subunit): part of, IBA
- SEN15 (Sen15p): part of, IBA
- SEN2 (tRNA splicing endonuclease subunit): part of, IBA

Identifier: GO:0000214
Synonyms: SEN complex; tRNA splicing endonuclease complex
Parent terms: is a nuclear protein-containing complex; is a endoribonuclease complex
